Set: TG(16:1(9Z)/20:3n6/22:5(7Z,10Z,13Z,16Z,19Z))
Species: Homo sapiens
Database: Harmonizome dataset HMDB Metabolites of Enzymes
Link: http://www.hmdb.ca/metabolites/HMDB48828
Set type: metabolite
Association: protein-metabolite associations by manual literature curation
Measurement: association by literature curation

Genes (34):
APOA1, APOA4, APOA5, APOB, APOC3, APOE, CD36, CEL, CES1, CETP, CPT1A, CPT1B, CPT2, DGAT1, DGAT2, LIPA, LIPC, LIPE, LIPF, LIPG, LPL, MGLL, MOGAT1, MOGAT2, MOGAT3,
MTTP, P4HB, PLB1, PNLIP, PNLIPRP1, PNLIPRP2, PNPLA3, PNPLA4, SLC27A1
